# L-valine:2-oxoglutarate transaminase activity

Organism: Escherichia coli K-12
Source: Gene Ontology annotations
Aspect: molecular function
Evidence codes: IEA electronic annotation

Catalysis of the reaction: L-valine + 2-oxoglutarate = 3-methyl-2-oxobutanoate + L-glutamate.

Genes annotated directly (1):
- ilvE (branched-chain-amino-acid aminotransferase): enables, IEA

Identifier: GO:0052655
Synonyms: L-valine aminotransferase activity; L-valine-2-oxoglutarate transaminase activity
Parent terms: is a branched-chain-amino-acid:2-oxoglutarate transaminase activity
